GO term: prostaglandin-D synthase activity
Species: Sus scrofa
Database: Gene Ontology annotations
Description: Catalysis of the reaction: prostaglandin H(2) = prostaglandin D(2).
Identifier: GO:0004667
Parent terms: is a intramolecular oxidoreductase activity
Aspect: molecular function
Evidence codes: IEA electronic annotation; ISS sequence or structural similarity

Genes annotated directly (2):
- HPGDS (hematopoietic prostaglandin D synthase): enables, IEA
- PTGDS (prostaglandin D2 synthase): enables, IEA; ISS
